Snai2
Mus musculus, miEAA, miRTarBase mature

microRNAs (5):
mmu-miR-466i-5p, mmu-miR-466d-5p, mmu-miR-466k, mmu-miR-466l-5p, mmu-miR-134-5p
